Regulon: AT3G06220 binding targets (part 3 of 3)
Species: Arabidopsis thaliana
Database: Plant Cistrome DAP-seq (O'Malley et al. 2016)
Family: REM
Product: AP2/B3-like transcriptional factor family protein
GEO sample: GSM1925620
Assay: DAP-seq on PCR-amplified, unmethylated leaf genomic DNA
Peaks: 22791
Target rule: peak summit from 1,000 bp upstream to 200 bp downstream of the gene start

Genes with a peak near their start, continued:
AT5G47020, AT5G47060, AT5G47070, AT5G47090, AT5G47160, AT5G47170, AT5G47190, AT5G47306, AT5G47310, AT5G47390, AT5G47400, AT5G47430, AT5G47435, AT5G47455, AT5G47510, AT5G47590, AT5G47610, AT5G47620, AT5G47940, AT5G48050, AT5G48060, AT5G48130, AT5G48140, AT5G48175, AT5G48220,
AT5G48240, AT5G48280, AT5G48290, AT5G48310, AT5G48360, AT5G48370, AT5G48500, AT5G48515, AT5G48540, AT5G48570, AT5G48590, AT5G48595, AT5G48630, AT5G48657, AT5G48660, AT5G48680, AT5G48700, AT5G48730, AT5G48740, AT5G48790, AT5G48900, AT5G48970, AT5G48980, AT5G49100, AT5G49120,
AT5G49140, AT5G49152, AT5G49215, AT5G49250, AT5G49320, AT5G49350, AT5G49370, AT5G49420, AT5G49440, AT5G49448, AT5G49470, AT5G49580, AT5G49600, AT5G49640, AT5G49665, AT5G49680, AT5G49690, AT5G49700, AT5G49760, AT5G49770, AT5G49780, AT5G49800, AT5G49850, AT5G49950, AT5G49960,
AT5G50000, AT5G50040, AT5G50050, AT5G50060, AT5G50070, AT5G50120, AT5G50130, AT5G50150, AT5G50350, AT5G50370, AT5G50450, AT5G50460, AT5G50500, AT5G50740, AT5G50760, AT5G50780, AT5G50801, AT5G50910, AT5G50915, AT5G51000, AT5G51010, AT5G51030, AT5G51080, AT5G51105, AT5G51190,
AT5G51260, AT5G51280, AT5G51340, AT5G51400, AT5G51410, AT5G51510, AT5G51570, AT5G51590, AT5G51650, AT5G51830, AT5G51890, AT5G51910, AT5G51930, AT5G51960, AT5G52020, AT5G52030, AT5G52050, AT5G52070, AT5G52090, AT5G52130, AT5G52480, AT5G52490, AT5G52605, AT5G52610, AT5G52650,
AT5G52690, AT5G52720, AT5G52730, AT5G52740, AT5G52760, AT5G52815, AT5G52820, AT5G52840, AT5G52850, AT5G52882, AT5G52890, AT5G52901, AT5G52940, AT5G52970, AT5G53020, AT5G53050, AT5G53080, AT5G53100, AT5G53140, AT5G53144, AT5G53205, AT5G53230, AT5G53270, AT5G53320, AT5G53330,
AT5G53410, AT5G53420, AT5G53480, AT5G53486, AT5G53588, AT5G53590, AT5G53592, AT5G53610, AT5G53620, AT5G53690, AT5G53710, AT5G53720, AT5G53750, AT5G53770, AT5G53780, AT5G53790, AT5G53800, AT5G53900, AT5G53905, AT5G53910, AT5G53930, AT5G54000, AT5G54040, AT5G54050, AT5G54145,
AT5G54150, AT5G54165, AT5G54200, AT5G54220, AT5G54240, AT5G54460, AT5G54530, AT5G54569, AT5G54580, AT5G54620, AT5G54720, AT5G54780, AT5G54790, AT5G54830, AT5G54865, AT5G54870, AT5G54910, AT5G54920, AT5G54930, AT5G54980, AT5G54990, AT5G55110, AT5G55270, AT5G55320, AT5G55330,
AT5G55400, AT5G55410, AT5G55505, AT5G55507, AT5G55508, AT5G55520, AT5G55530, AT5G55550, AT5G55560, AT5G55660, AT5G55690, AT5G55770, AT5G55780, AT5G55893, AT5G55900, AT5G55950, AT5G55960, AT5G55980, AT5G56040, AT5G56160, AT5G56190, AT5G56200, AT5G56240, AT5G56260, AT5G56310,
AT5G56380, AT5G56420, AT5G56440, AT5G56460, AT5G56520, AT5G56530, AT5G56560, AT5G56570, AT5G56850, AT5G56890, AT5G56990, AT5G57040, AT5G57120, AT5G57130, AT5G57150, AT5G57170, AT5G57181, AT5G57200, AT5G57210, AT5G57270, AT5G57300, AT5G57310, AT5G57330, AT5G57391, AT5G57480,
AT5G57510, AT5G57610, AT5G57650, AT5G57655, AT5G57720, AT5G57730, AT5G57770, AT5G57815, AT5G57820, AT5G57910, AT5G58020, AT5G58120, AT5G58375, AT5G58410, AT5G58570, AT5G58575, AT5G58800, AT5G58830, AT5G58840, AT5G58880, AT5G58900, AT5G58920, AT5G58950, AT5G59000, AT5G59020,
AT5G59050, AT5G59210, AT5G59390, AT5G59410, AT5G59490, AT5G59500, AT5G59700, AT5G59760, AT5G59770, AT5G59930, AT5G59990, AT5G60030, AT5G60080, AT5G60090, AT5G60160, AT5G60170, AT5G60330, AT5G60370, AT5G60460, AT5G60470, AT5G60520, AT5G60548, AT5G60553, AT5G60580, AT5G60720,
AT5G60730, AT5G60750, AT5G60805, AT5G60840, AT5G60945, AT5G60980, AT5G61100, AT5G61120, AT5G61140, AT5G61170, AT5G61310, AT5G61360, AT5G61412, AT5G61470, AT5G61510, AT5G61550, AT5G61720, AT5G61890, AT5G61997, AT5G62030, AT5G62110, AT5G62150, AT5G62240, AT5G62260, AT5G62300,
AT5G62330, AT5G62360, AT5G62370, AT5G62440, AT5G62460, AT5G62560, AT5G62610, AT5G62620, AT5G62623, AT5G62627, AT5G62650, AT5G62710, AT5G62760, AT5G62770, AT5G62780, AT5G62800, AT5G62820, AT5G62860, AT5G62890, AT5G62900, AT5G62950, AT5G62960, AT5G63180, AT5G63190, AT5G63220,
AT5G63230, AT5G63250, AT5G63260, AT5G63350, AT5G63380, AT5G63410, AT5G63490, AT5G63500, AT5G63520, AT5G63680, AT5G63700, AT5G63710, AT5G63940, AT5G64090, AT5G64100, AT5G64120, AT5G64170, AT5G64180, AT5G64341, AT5G64342, AT5G64343, AT5G64400, AT5G64401, AT5G64550, AT5G64552,
AT5G64572, AT5G64590, AT5G64600, AT5G64780, AT5G64790, AT5G64850, AT5G64870, AT5G64880, AT5G64910, AT5G65100, AT5G65130, AT5G65166, AT5G65180, AT5G65300, AT5G65400, AT5G65575, AT5G65590, AT5G65600, AT5G65610, AT5G65660, AT5G65685, AT5G65687, AT5G65820, AT5G66000, AT5G66310,
AT5G66440, AT5G66600, AT5G66658, AT5G66660, AT5G66670, AT5G66710, AT5G66790, AT5G66800, AT5G66810, AT5G66815, AT5G66817, AT5G66860, AT5G66970, AT5G66980, AT5G67000, AT5G67120, AT5G67130, AT5G67170, AT5G67200, AT5G67340, AT5G67350, AT5G67488, AT5G67510, AT5G67620, AT5G67640,
ATA1, ATA20, ATA27, ATAB2, AtATG18a, ATATH8, ATAUX2-11, ATB' ALPHA, ATB' BETA, ATB' GAMMA, ATBCAT-5, ATBETAFRUCT4, ATBFRUCT1, ATBRXL2, ATC, ATCAD4, AtCaN2, AtCDC48B, ATCHX1, ATCHX5, ATCHX7, ATCHX8, ATCSLA09, ATCSLA15, ATCTH,
ATE1, ATFP8, ATG13, ATG18G, ATG18H, ATG6, ATG8B, ATG8C, ATG8D, ATG8E, ATG8G, ATGA2OX3, ATH9, ATHB-15, ATHB54, ATHM2, ATHXK4, ATK2, ATK3, ATL4, ATL5, ATL6, ATM, ATM1, ATM2,
ATMAP4K ALPHA1, ATMAP65-6, ATMPK8, ATMS1, AtMYB103, ATNTH1, ATP-PRT1, ATP5, ATPC2, ATPD, ATPMEPCRB, AtPOT1a, ATR, ATR2, ATRPAC42, ATRX, AtRZ-1c, ATS, ATS9, ATSBT5.2, ATSPS4F, ATTPPA, ATTPS6, ATUBC2-1, AtVEX1,
ATX1, ATX2, ATXRCC1, AUG2, AUG3, AUG4, AUG6, AUG7, AUR3, AVA-P2, AVP1, AXL, AXR1, AZG1, AZG2, B120, B160, B73, BAG1, BAG4, BAG5, BAK1, BAM1, BAM2, BAM3,
BAM5, BAM6, BAP1, BAP2, BARS1, BAS1, BAT1, BBD1, BBX13, BBX15, BBX16, BBX18, BBX21, BBX26, BBX28, BBX31, BBX8, BCA3, BCA6, BCAT-2, BCAT4, BCE2, BEE1, BEH1, BEH2,
BEH4, BEL1, BEL10, BEN1, BETA-UP, BETAG4, BFT, BGAL1, BGAL10, BGAL11, BGAL15, BGAL4, BGAL7, BGLU10, BGLU14, BGLU16, BGLU18, BGLU22, BGLU25, BGLU29, BGLU3, BGLU31, BGLU32, BGLU36, BGLU4,
BGLU41, BGLU42, BGLU43, BGLU5, BGLU6, bHLH104, BHLH32, BIA1, BIGYIN, BIN2, BLH11, BLH2, BLH3, BLH4, BLH7, BLI, BLOS1, BME3, BMY2, BNQ2, BON1, BOP1, BOR1, BOR4, BOR5,
BPA1, BPC3, BPC6, BPM2, BPM3, BPM6, BR6OX2, BRC1, BRCC36A, BRCC36B, BRD4, BRG1, BRG2, BRH1, BRI1, BRIZ2, BRL1, BRL2, BRL3, BRM, BS1, BSK10, BSK2, BSK5, BSK6,
BSK8, BSK9, BSL2, BSL3, BSMT1, BST1, BT1, BT4, BTR1L, BTS, BUB3.2, BUBR1, BXL1, bZIP1, BZIP17, bZIP19, bZIP2, bZIP23, bZIP4, bZIP42, bZIP43, BZIP49, bZIP52, bZIP58, bZIP6,
bZIP7, bZIP70, BZO2H1, BZO2H3, c-NAD-MDH2, CAD1, CAD6, CAF1, CAF1a, CAF2, CAK4, CALS1, CALS5, CAM4, CAM6, CAMBP25, CAN, Cand2, Cand7, CAO, CARA, CARB, CASP1, CASP3, CAT2,
CAT3, CAT4, CAT6, CAT7, CAT8, CAX5, CAX7, CB5-B, CB5-E, CBL3, CBL8, CBR, CBSX6, CCB3, CCB4, CCL, CCP1, CCR1, CCR2, CCR3, CCS52A2, CCT1, CDC2, CDC20.2, CDC20.3,
cdc2cAt, CDC6, CDF1, CDF2, CDF3, CDG1, CDKB2;2, CDKC;1, CDKD1;1, CDKE;1, CDL1, CDPK1, CDPK2, CDPK9, CDPMEK, CDS1, CDT1A, CDT1B, CEF, CEG, CEJ1, CEL3, CEN2, CEP1, CEP2,
CER10, CER3, CESA10, CESA2, CESA6, CESA9, CF9, CGA1, CH1, CHAT, CHC1, CHIA, CHIL, CHL, CHLI1, CHR4, CHR40, CHX10, CHX12, CHX15, CHX18, CHX2, CHX20, CHX21, CHX23,
CHX24, CHX26, CHX27, CHX3, CHX9, CIB5, CID11, CID13, CID4, CID7, CID8, CID9, CINV1, CIP111, CIPK12, CIPK19, CIPK20, CIPK22, CIPK26, CIPK3, CIPK4, CIPK5, CIPK7, CJD1, CK1,
CKB1, CKB2, CKB3, CKB4, ckl10, ckl12, CKL13, ckl4, ckl5, ckl7, ckl8, CKS, CKX3, CKX5, CLA1, CLASP, CLC-A, CLC-B, CLC-C, CLC-F, CLC2, CLE11, CLE13, CLE17, CLE18,
CLE20, CLE42, CLE8, CLH1, CLH2, CLL1, CLPB2, CLPP5, CLV2, CLV3, CM3, CML11, CML38, CML42, CMPG1, CMPG2, CMT3, CNGC1, CNGC13, CNGC19, CNGC3, CNGC4, CNX2, CNX7, COB,
COBL10, COBL6, COBL7, COI1, COL2, COL5, COP8, COPT2, COPT3, COPT4, COPT5, COPT6, COR15A, COR15B, COR27, COR413-PM1, COR413-PM2, COR413IM1, COV1, COW1, COX15, COX6B, CP12-3, CP29, CP31B,
CP33, CP5, CPI1, CPK13, CPK14, CPK16, CPK17, CPK20, CPK21, CPK23, CPK24, CPK30, CPK32, CPK4, CPK6, CPL1, CPL5, CPN60B, Cpn60beta2, CPR1, CPSF160, CPSRP54, CPT, cPT8, cPT9,
CPUORF47, CPUORF7, CR88, CRC, CRCK2, CRCK3, CRD1, CRF1, CRF10, CRF11, CRF3, CRF4, CRF5, CRF9, CRK, CRK10, CRK14, CRK18, CRK19, CRK21, CRK22, CRK25, CRK3, CRK36, CRK38,
CRK4, CRK40, CRK42, CRK7, CRL, CRLK1, CRR1, CRR21, CRR3, CRR6, CRT1, CRT3, CRU2, CRY1, CRY3, CS26, CSA1, CSD2, CSI1, CSK, CSLA01, CSLA02, CSLA07, CSLB03, CSLB04,
CSLC04, CSLC12, CSLC6, CSLD4, CSLD6, CSLG1, CSN6A, CSP3, CSP41A, CST, CSY2, CSY5, CT-BMY, CTL2, CTR1, CuAO1, CUC1, CUE1, CUL2, CUL4, CVL1, CVP2, CW14, CW9, cwINV6,
CXE12, CXE16, CXE17, CXE5, CXIP4, CXXS1, CYB-1, CYC1BAT, CYC3B, CYCA2;1, CYCA2;4, CYCA3;1, CYCA3;2, CYCA3;3, CYCA3;4, CYCB1;1, CYCB1;5, CYCB2;1, CYCB2;2, CYCB2;3, CYCB2;4, CYCD1;1, CYCD2;1, CYCD3;2, CYCD3;3,
CYCD5;1, CYCD6;1, CYCJ18, CYCP3;2, CYCT1;1, CYCT1;4, CYP5, CYP702A3, CYP702A8, CYP704A1, CYP705A22, CYP705A32, CYP705A4, CYP705A5, CYP706A1, CYP706A4, CYP706A6, CYP707A1, CYP707A2, CYP708A1, CYP708A2, CYP708A3, CYP709B3, CYP71, CYP710A2,
CYP710A3, CYP710A4, CYP711A1, CYP715A1, CYP716A1, CYP718, CYP71A13, CYP71A14, CYP71A15, CYP71A18, CYP71A20, CYP71A24, CYP71A25, CYP71B12, CYP71B2, CYP71B20, CYP71B22, CYP71B23, CYP71B26, CYP71B28, CYP71B30P, CYP71B35, CYP71B37, CYP71B5, CYP71B6,
CYP71B7, CYP71B8, CYP71B9, CYP722A1, CYP724A1, CYP72A15, CYP735A1, CYP76C1, CYP77A6, CYP78A5, CYP78A7, CYP78A9, CYP79A2, CYP79B2, CYP79B3, CYP79C1, CYP79C2, CYP81D2, CYP81D3, CYP81D6, CYP81F3, CYP81F4, CYP82C2, CYP82C3, CYP82F1,
CYP83B1, CYP84A4, CYP86A1, CYP86C1, CYP89A3, CYP89A5, CYP89A6, CYP89A7, CYP94B2, CYP94C1, CYP94D1, CYP96A1, CYP96A10, CYP96A15, CYP96A3, CYP96A4, CYP96A9, CYP97B3, CYSD2, CYT1, CYTC-2, CYTC6A, D6PK, D6PKL1, D6PKL2,
DAA1, DAD1, DAD2, DAL1, DAN1, DAR2, DAR4, DAU2, DAW1, DBP1, DCL1, DCL3, DCP2, DCP5, DD46, DDF1, ddf2, DEAR3, DEG11, DEG8, DEL1, DEL2, DEL3, delta-ADR, DELTA-OAT,
DELTA-TIP, DELTA-VPE, DER1, DER2.2, DET1, DFB, DFC, DGK1, DGK2, DGK3, DHNAT1, DHNAT2, DHS1, DIN10, DIN11, DIP2, DIR5, DIS1, DIS2, DIT2.1, DJ1F, DL1, DMR6, DMS11, DMS3,
DND1, DNF, DNMT2, DOF4.3, DOG1, DOT1, DOT5, DPA, DR4, DRB2, DRB3, DRD1, DREB26, DRIP1, DRM1, DRP4A, DRP4C, DRS1, DRT111, DSI-1VOC, DSPTP1, DTX35, DUF 10, DUF7, DUF9,
DUO1, DVL21, DWA3, DXPS1, DXPS3, DXR, DYL1, E12A11, E2F1, EB1a, EB1B, EBF2, EBP, EBS, EC1.3, EC1.4, ECA3, ECA4, ECHIA, ECP63, ECR1, ECS1, ECT10, ECT11, ECT2,
ECT4, ECT5, ECT8, ECT9, EDA1, EDA11, EDA31, EDA7, EDA9, EDD1, EDF3, EDM2, EDR2, EDS5, eEF-1Bb1, EER4, EFE, EFS, EHD1, EIF2 BETA, EIF2 GAMMA, EIF3A, EIF4A-2, EIF4A-III, EIF4G,
eIF6A, eIFiso4G2, EIL3, EIN2, EIN3, EIN4, EIP9, ELC, ELF4-L1, ELF4-L2, ELF5A-1, ELF8, ELI3-2, ELIP2, ELO1, ELP1, ELP6, EMB1075, emb1138, emb1187, emb1220, emb1379, EMB1444, EMB1467, emb1507,
emb1513, emb1703, emb1796, emb1967, emb2171, EMB2217, EMB2296, EMB2369, emb2386, emb2394, EMB2423, EMB25, emb2746, EMB2756, EMB2759, EMB2763, EMB2768, EMB2820, EMB3006, EMB3010, EMB3103, EMB3105, EMB3114, EMB3123, EMB3135,
EMB3137, EMB3141, EMB3147, EMB506, EMB975, EME1B, EMF1, EML1, EML3, ENDO2, ENDO3, ENDO5, ENGase85A, ENGase85B, ENODL1, ENODL10, ENODL12, ENODL14, ENODL16, ENODL17, ENODL19, ENODL20, ENODL4, ENODL6, ENT1,
ENT4, ENT6, ENT7, EOL2, EPR1, EPS1, ER, ERA1, ERD1, ERD10, ERD14, ERD2, ERD3, ERD5, ERD7, ERDL6, ERF11, ERF110, ERF13, ERF14, ERF3, ERF4, ERF5, ERF6, ERF7,
ERF8, ERF9, ERO2, Erv1, ESC, ESD4, ESL1, ESR1, ET2, ETC2, ETO1, ETR1, EXL6, EXLA1, EXO, EXO70C1, EXO70C2, EXO70D1, EXO70D3, EXO70E1, EXO70E2, EXO70F1, EXO70G2, EXO70H7, EXPA10,
EXPA11, EXPA13, EXPA15, EXPA18, EXPA23, EXPA6, EXPB1, EXPB2, EXPB4, EXT10, EXT13, EXT6, F3H, FAB1, FAB1B, FAB1C, FAC1, FAD6, FAD7, FAF2, FAF3, FAF4, FAH1, FAH2, FAMT,
FANCM, FAO3, FAR1, FAR4, FAR8, FAS1, FaTA, FATB, FBA1, FBA2, FBA4, FBD1, FBH1, FBH2, FBH3, FBP, FBR12, FBS1, FBS3, FBS4, FBW2, FBX2, FC1, FC2, FCA,
FD3, FDM1, FDM2, FEI1, FEI2, FER4, FH3, FH8, FHY3, FIB, FIO1, FIS1B, FIS2, FKF1, FLA15, FLA3, FLA7, FLA8, FLC, FLOT1, FLS1, FLS2, FLS3, FMA, FMO,
FMO GS-OX1, FMO GS-OX2, FMO GS-OX3, FNR2, FOLB1, FOLB2, FOLB3, FOLK, FP3, FP6, FPF1, FRA3, FRB1, FRK1, FRO1, FRO2, FRO4, FRS12, FRS4, FRS8, FRU, FRUCT5, FT, FTA, FTM1,
FTSH11, ftsh3, FTSZ2-1, FUC1, FUM1, FUM2, FUR1, FUS6, FUT10, FUT11, FUT3, FUT8, FWA, FXG1, FY, FZR2, G-TMT, G3Pp1, G3Pp4, G3Pp5, G6PD1, G6PD3, G6PD5, G6PD6, GA1,
GA20OX1, GA20OX2, GA2OX6, GA2OX8, GA3OX2, GA3OX4, GAD2, GAD4, GAD5, GAE1, GAE5, GALS1, GALS2, GALS3, GALT1, GAMMA CAL1, GAMMA CAL2, GAMMA-VPE, GAPCP-1, GAS41, GASA5, GASA6, GATA1, GATA11, GATA14,
GATA16, GATA17, GATA2, GATA26, GATA29, GATA3, GATA5, GATA6, GATA7, GATB, GATL10, GATL4, GATL5, GATL7, GAUT1, GAUT13, GAUT6, GB1, GBF1, GBF3, GBF6, GC2, GC6, GCN2, GCP4,
GDH2, GDH3, GDI1, GDI2, GDPD3, GDPD4, GDU3, GDU4, GDU5, GDU6, GDU7, GEA6, GEK1, GEM, GEX1, GEX2, GF14 PHI, GGP1, GGP3, GGPS1, GGPS2, GGPS4, GGPS6, GGT4, GH3.4,
GH9A1, GH9A4, GH9B11, GH9B13, GH9B14, GH9B15, GH9B16, GH9B17, GH9B18, GH9C2, GH9C3, GHS1, GID1A, GID1B, GID1C, GIP1, GIS, GK-1, GL3, GLA1, GLDP1, GLDP2, GLE1, GLIP3, GLIP4,
GLK2, GLN1;4, GLOX1, GLP5, GLR1.3, GLR2, GLR2.3, GLR2.5, GLR2.6, GLR2.9, GLR3.3, GLR3.4, GLR5, GLT1, GLTP1, GLTP2, GLTP3, GLU1, GLX1, GLX2-4, GLYI8, GLYR1, GMD1, GME, GMI1,
GN, GNL2, GOA, GolS2, GolS7, GONST1, GONST4, GPAT8, GPDHp, GPK1, GPT, GPT2, GPX1, GPX2, GPX4, GPX6, GR-RBP2, GR-RBP6, GRF1, GRF11, GRF2, GRF3, GRF4, GRF5, GRF6,
GRF9, GRH1, GRIK1, GRIK2, GRP14, GRP17, GRP18, GRP19, GRP2, GRP2B, GRP3S, GRP4, GRXS17, GS2, GSA1, GSH1, GSL04, GSL10, GSR 1, GSR2, GSTF11, GSTF5, GSTL1, GSTU11, GSTU12,
GSTU2, GSTU23, GSTU26, GSTU27, GSTU3, GSTU6, GSTU7, GSTU8, GSTZ1, GSTZ2, GT-1, GT72B1, GTE4, GTE6, GTE7, GTG1, GTR1, GulLO2, GulLO7, GUN4, GUN5, GUS1, GUS2, GUS3, GUT1,
HA11, HA2, HA3, HA4, HAB1, HAC2, HAC4, HAC5, HAI2, HAK5, HAM1, HAM2, HAM3, HAM4, HAP13, HAP8, HAT1, HAT22, HAT9, HB-1, HB-12, HB-7, HB-8, HB18, HB21,
HB23, HB24, HB25, HB30, HB31, HB33, HB34, HB4, HBI1, HBP5, HCAR, HCC2, HCF107, HCF109, HCF173, HD2C, HDA08, HDA7, HDG3, HDG7, HDG9, HDR, HEC3, HEMA2, HEMA3,
hemb2, HEN1, HEXO2, HEXO3, HFR1, HHP1, HHP4, HHP5, HIK, HINT4, HIP1, HIPP20, HIPP21, HIPP22, HIR1, HIRA, HIS1-3, HIS4, HKL1, HKL3, HL, HLL, HLS1, HMA1, HMA2,
HMA3, HMA5, HMGS, HMT-1, HO2, HO3, HOL1, HON4, HON5, HP6, HPL1, HPR3, HR3, HRB1, HRS1, HS1, HSC70-1, HSD6, HSF A4A, HSFA1E, HSFB4, HSFC1, HSI2, HSL1, HSP1,
HSP17.4, HSP18.2, HSP21, HSP60, Hsp70-15, HSP81-3, Hsp81.4, HSP91, HSPRO2, HTA8, HUB1, HVA22C, HVA22J, HWI1, HWS, HXK2, HXK3, HY2, HYD1, I-2, IAA1, IAA10, IAA11, IAA15, IAA18,
IAA30, IAA6, IAA9, IAR3, IBH1, IBM1, IBR10, IBR5, ICK1, ICK3, ICK5, ICK6, ICL, IDD1, IDD11, IDD16, IDD2, IDD5, IDD7, IDH-III, IGMT5, IGPD, IKU1, IKU2, ILL1,
ILL3, ILL6, ILP1, ILR3, IM, IMB1, IMD1, IMPA-4, IMPA-7, IND, ING1, INH3, INP1, INT2, INT3, INVH, IP5PII, iPGAM1, iPGAM2, IPMI2, IPP1, IPT1, IPT5, IPT7, IPT8,
IQD1, IQD11, IQD14, IQD16, iqd21, IQD25, IQD28, IQD29, IQD3, Iqd4, IQD5, IQD6, iqd8, IRE, IRE1-1, IRE1A, IREG2, IRT1, IRT2, IRT3, IRX12, IRX3, IRX9-L, IWS2, J11,
J3, J8, JAG, JAL22, JAL33, JAL34, JAZ10, JAZ11, JAZ3, JAZ6, JKD, JLO, JMJ14, JMJD5, JMT, JRG21, KAC2, KAN, KAN3, KAS III, KAT1, KAT3, KAT5, KCO1, KCO2,
KCO3, KCO6, KCS1, KCS12, KCS2, KCS21, KCS4, KCS5, KCS8, KEA1, KEG, Kin3, KIPK, KIS, KLCR1, KLCR2, KMS1, KNAT1, KNAT2, KNAT3, KNAT5, KNU, KOB1, KOR2, KPL,
KRP2, KT1, KT2, KT2/3, KT5, KTI1, KU80, KUF1, KUP11, KUP6, KUP9, La1, LAC11, LAC14, LAC16, LAC3, LAC6, LACS3, LACS4, LAF1, LAG1, LAP1, LARP1c, LARP6c, LAX3,
LBA1, LBD16, LBD18, LBD20, LBD25, LBD28, LBD29, LBD33, LBD35, LBD4, LBD7, LBD9, LBO1, LCB2, LCBK1, LCD1, LCR, LCR11, LCR12, LCR14, LCR17, LCR21, LCR23, LCR24, LCR28,
LCR29, LCR30, LCR32, LCR34, LCR35, LCR36, LCR38, LCR41, LCR42, LCR45, LCR46, LCR47, LCR48, LCR5, LCR51, LCR52, LCR57, LCR59, LCR60, LCR61, LCR64, LCR68, LCR73, LCR75, LCR76,
LCR80, LCR81, LCR82, LCR84, LCR85, LCR9, LCV2, LDL1, LDOX, LEA18, LEA3, LEA7, LEC1, LEC2, LECRKA4.2, LEJ2, LETM1, LEW3, LFY, LGT5, LGT8, LGT9, LHB1B1, LHB1B2, LHCA4,
LHCB2.1, LHCB2.3, LHT2, LIG6, LigB, LINC1, LINC3, LINC4, LLG1, LLG3, LNG2, LOG2, LOG3, LOG7, LOG8, LOG9, LOH2, LOL1, LON2, LON4, LOS2, LOX2, LOX3, LOX4, LOX5,
LP1, LPA1, LPA19, LPAT2, LPAT4, LPP4, LPPepsilon1, LpxB, LpxD1, LRB3, LRL1, LRL2, LRL3, LRS1, LRX2, LSD1, LSF1, LSH5, LSM3B, LSMT-L, LSP1, LST8-2, LTA2, LTL1, LTP12,
LTP3, LTP5, LTPG2, LUG, LUH, LUP1, LURE1.1, LURE1.3, LURE1.5, LYC, LYK3, LysoPL2, MAC3B, MAD2, MAF1, MAF4, MAF5, MAG2, MAGO, MAKR2, MAKR3, MAKR5, MAKR6, MAN2, MAN5,
MAP2B, MAP65-4, MAP65-5, MAP65-8, MAP65-9, MAP70-1, MAP70-2, MAP70-4, MAPKKK15, MAPKKK17, MAPKKK18, MAPKKK20, MAPKKK5, MAPKKK6, MAPR3, MAX2, MBD02, MBD1, MBD13, MBD5, MBD7, MBD8, MBD9, MBF1A, MBF1B,
MBP1, MBP2, MBR2, MC3, MC7, MCC1, MCM2, MCM4, MDH, MDHAR, MEA, MEB2, MED10A, MED6, MED9, MEE11, MEE13, MEE16, MEE21, MEE27, MEE3, MEE32, MEE45, MEE55, MEE56,
MEE62, MEE66, MEE69, MEF22, MEF7, MEK1, MEKK1, MEMB12, MEO, MES1, MES10, MES11, MES12, MES17, MES7, MES9, MET1, MET18, MFP2, MGDC, MGE1, MGH3, MGL, MGP1, MGP2,
MGT10, MGT5, MGT9, MIA40, MIM, MIOX2, MIOX4, MIOX5, MIPS3, MIR156a, MIR156c, MIR157a, MIR162a, MIR162b, MIR164b, MIR165a, MIR166a, MIR166f, MIR168a, MIR169a, MIR169c, MIR169d, MIR169e, MIR169f, MIR169g,
MIR169i, MIR169j, MIR171c, MIR173, MIR319b, MIR393b, MIR394a, MIR395d, MIR395e, MIR395f, MIR396a, MIR397a, MIR397b, MIR398c, MIR403, MIR407, MIR417, MIR447a, MIR773a, MIR774a, MIR776, MIR777, MIR780, MIR830, MIR839,
MIR842, MIR845a, MIR846, MIR849, MIR857, MIR859, MIR866, MIRO1, MK, MKK5, MKK8, MKK9, MKP1, ML1, ML2, ML4, ML5, MLO11, MLO2, MLO3, MLO5, MLO6, MLO8, MLO9, MLP328,
MLP43, MLS, MMH-1, MMT, MMZ1, MMZ2, MNS3, MOS1, MOS11, MOS2, MOT1, MOT2, MPC, MPK10, MPK15, MPK19, MPK20, MPK6, MPK7, MPL1, MPS1, MRB1, MRL7-L, MRLK, MS2,
MSBP1, MSD1, mSFC1, MSH5, MSL10, MSL4, MSL9, MSP2, MSR1, MSRB1, MSRB2, MSRB6, MSRB9, MT2A, MTA, mtACP3, MTHFR1, MTM1, MTO1, MTR4, MUB4, MUM4, MUR4, MYA1, MYB1,
MYB10, MYB102, MYB104, MYB108, MYB109, MYB110, MYB113, MYB114, MYB115, MYB118, MYB120, MYB14, MYB15, MYB20, MYB28, MYB29, MYB3, MYB30, MYB31, MYB34, MYB39, MYB4, MYB43, MYB46, MYB47,
MYB50, MYB51, MYB54, MYB57, MYB58, MYB6, MYB61, MYB62, MYB64, MYB65, MYB72, MYB73, MYB74, MYB76, MYB77, MYB88, MYB95, MYB97, MYB98, MYBC1, MYC3, MYC4, NAC004, NAC012, NAC016,
NAC019, NAC036, NAC038, NAC041, NAC042, NAC046, NAC048, NAC050, NAC060, NAC064, NAC066, NAC069, NAC071, NAC073, NAC074, NAC077, NAC082, NAC083, NAC084, NAC085, NAC088, NAC090, NAC095, NAC096, NAC100,
NAC103, NAC3, NAD-ME2, NADP-ME2, NAI1, NAK, NAKR1, NAMT1, NANA, NAP12, NAP1;2, NAT12, NAT8, NCBP, NCED3, NCED4, NCED5, NCED6, NCS1, NDB4, NdhO, NDL2, NDPK1, NEDD1, NEK2,
NEK5, Nek7, NERD, NET1A, NET1B, NET1C, NET1D, NET3A, NET4A, NF-YA1, NF-YA10, NF-YA2, NF-YA3, NF-YA4, NF-YA5, NF-YA6, NF-YA9, NF-YB10, NF-YB12, NF-YB5, NF-YB8, NF-YC11, NF-YC5, NF-YC6, NFD5,
NFD6, NFU2, NFU3, NHL1, NHL12, NHX1, NHX4, NHX8, NIA2, NiaP, NIK1, NIK2, NIK3, NIP1;2, NIP2;1, NIP4;1, NIT1, NIT3, NLA, nMAT1, NMD3, NOGC1, NP1, NPC2, NPC4,
NPGR2, NPL41, NPQ1, NPQ6, NPQ7, NPSN11, NPU, NPY4, NRAMP1, NRAMP2, NRB4, NRP2, NRPA1, NRPB3, NRPB6A, NRPB7, NRPC1, NRPD1A, NRPD1B, NRPD2A, NRPD7, NRPE3B, NRS/ER, NRT1.1, NRT1.6,
NRT1.7, NRT1:2, NRT2.4, NRT2.5, NRT2.6, NRT2:1, NSF, NSH3, NSH5, NSP1, NST-K1, NST1, NTF2B, NTH2, NTL9, NTM1, NTMC2T6.1, NTMC2T6.2, NTRA, NTRB, NTT, NTT1, NUA, NUC, NUDT11,
NUDT12, NUDT17, NUDT18, NUDT4, NUDT5, NUDX1, NUDX13, NUDX15, NUDX25, NUDX27, NUP1, NVL, NYC1, OASC, OBF5, OBP1, OBP2, OBP3, OBP4, OCT3, OCT5, OCT6, OEP37, OEP7, OEP80,
OFP12, OFP13, OFP15, OFP18, OFP3, OFP7, OHP, OMR1, OMT1, OPS, OPT1, OPT2, OPT7, OPT9, ORA59, ORC1A, ORC1B, ORC3, ORC5, ORP1B, ORP1C, ORP3C, ORS1, OS9, OSB3,
OTLD1, OTP43, OTP70, OTS2, OVA5, OVA6, OXP1, OXS2, OXS3, OZF2, P1R3, p24beta2, P4H5, P58IPK, PAA2, PAB1, PAB5, PAB8, PAC1, PAD3, PAE1, PAF1, PAH1, PAH2, PAI2,
PAKRP1, PAL1, PAL3, PANK1, PAO1, PAO4, PAP1, PAP10, PAP11, PAP12, PAP17, PAP18, PAP2, PAP20, PAP25, PAP3, PAP8, PAP85, PAPS3, PARP1, PARP2, PARVUS, PATL1, PBB2, PBL1,
PBP1, pBRP2, PBS1, PCFS4, PCL1, PCME, PCR1, PCR11, PCS1, PDAT, PDC3, PDCB1, PDCB3, PDCB4, PDE135, PDE331, PDF1, PDF1.2c, PDF2.1, PDF2.5, PDH-E1 ALPHA, PDIL1-3, PDIL2-3, PDIL5-2, PDIL5-3,
PDK, PDLP1, PDLP6, PDLP7, PDV1, PDV2, PDX2, PE11, PEL1, PEN2, PEN3, PEP, PEP7, PEPC1, PEPKR1, PER64, PERK1, PERK11, PERK12, PERK15, PERK3, PERK7, PERK8, PERK9, PES1,
PES2, PETC, PEX1, PEX10, PEX5, PFA-DSP1, PFA-DSP2, PFA-DSP3, PFA-DSP5, PFD5, PFI, PFK5, PFK7, PFN2, PFS2, PG2, PGA4, PGI1, PGL1, PGL4, PGL5, PGLCT, PGM2, PGP10, PGR5-LIKE A,
PGR7, PGRL1B, PGSIP1, PGSIP3, PGSIP5, PGSIP8, PHB, PHB7, PHF1, PHO1, PHO1;H1, PHO2, PHOS34, Phox1, Phox4, PHR2, PHS1, PHT1;1, PHT1;6, PHT1;7, PHT2;1, PHT4;3, PHT4;5, PHYA, PHYB,
PHYE, PI, PI4K GAMMA 1, PIA1, PID, PID2, PIE1, PIF3, PIL1, PIL2, PIL5, PIN1, PIN3, PIN4, PIN5, PIP, PIP1;4, PIP1;5, PIP1A, PIP2;8, PIP2A, PIP3, PIP5K3, PIP5K6, PIP5K9,
PIPK10, PIRL4, PIRL6, PIRL9, PIS2, PK1B, PKDM7D, PKL, PKR2, PKS1, PLA2-ALPHA, PLA2-BETA, PLAT1, PLAT3, PLC1, PLC4, PLC9, PLDALPHA1, PLDALPHA2, PLDALPHA3, PLIM2b, PLL1, PLL2, PLL4, PLMT,
PLP5, PLP9, PLPB, PLR1, PLT1, PMD1, PME31, PME44, PME5, PME61, PME7, PMEPCRA, PMSR2, PMT1, PMT2, PMT5, PMT6, PNC2, PnsB1, PnsB2, PnsB4, POL, POLD4, POLGAMMA1, POLGAMMA2,
POP2, POP4, PP2-A10, PP2-A11, PP2-A12, PP2-A14, PP2-A3, PP2-A5, PP2-B11, PP2-B12, PP2-B2, PP2-B7, PP2A, PP2A-2, PP2A-4, PP2AA2, PP2C52, PP5.2, PPa2, PPa4, PPC1, PPC3, PPC4, PPCK1, PPD1,
PPH, PPI1, PPI2, pPLAIIIbeta, PPME1, PPOX, PPR2, PPR596, PPT1, PR1, PR5K, PRA1.A2, PRA1.A3, PRA1.B1, PRA1.F4, PRAF1, PRB1, PRD3, PRE1, PRF1, PRF3, PRIN2, PRK, PRK4, PRL,
PRMT7, PROPEP1, PROPEP4, PRORP3, PROT1, PROT2, PRP2, PRP4, PRR5, PRS2, PRSL1, PRT1, PRT6, Prx37, PRXCB, PRXR1, PS2, PSAE-1, PSAF, PSAH-1, PSAO, PSB27, PSBY, PSD2, PSD3,
PSF1, PSK3, PSK5, PSK6, PSKR1, PSRP3/1, PSRP6, PSS1, PSY, PSY1R, PTAC13, PTAC3, PTAC7, PTB2, PTEN1, PTF1, PTL, PTM, PTR2, PTR3, PTR4, PTR5, PTR6, PUB12, PUB15,
PUB17, PUB22, PUB26, PUB38, PUB4, PUB43, PUB54, PUB8, PUCHI, PUM1, PUM11, PUM12, PUM13, PUM22, PUM7, PUP18, PUP19, PUT2, PUT4, PUX1, PUX2, PUX5, PVA12, PWD, PYD1,
PYE, PYK10, PYL10, PYL11, PYR1, QRT1, QRT2, QS, QWRF2, QWRF4, QWRF6, RAB1A, RAB28, RAB7A, RAB8, RABA2c, RABA5a, RABB1a, RABC2A, RABC2b, RABG3B, RABG3c, RABG3E, RABH1d, RAC3,
RAD4, RAD51B, RALF1, RALF23, RALFL13, RALFL14, RALFL16, RALFL22, RALFL24, RALFL29, RALFL5, RALFL7, RALFL8, RAN1, RAP2.4, RAP2.7, RAPTOR2, RAS1, RAX2, RBCS3B, RBE, RBL, RBL1, RBL13, RBL2,
RBL3, RBL4, RBL5, RBL6, RBL7, RBOH F, RBOHA, RBOHD, RBP-DR1, RBP1, RBP47B, RBP47C, RBP47C', RCA, RCAR3, RCD1, RCE1, RCF3, RCI3, RD2, RD20, RD21A, RD21B, RD28, RECA2,
RECQ4A, RECQ4B, RECQI1, RECQSIM, RER1B, REV, RFR1, RGA1, RGD3, RGF1, RGL1, RGP1, RGP2, RGP3, RGP4, RGXT1, RGXT2, RGXT3, RH39, RH8, RHA2A, RHA3A, RHA3B, RHC2A, RHD4,
RHD6, RHF2A, RHM3, RHS14, RHS17, RHS18, RHS19, RIC3, RIC5, RIC6, RIC7, RID2, RIN2, RING, RING1B, RK3, RKF1, RKP, RL2, RLK1, RLK902, RLM3, RLP20, RLP27, RLP32,
RLP37, RLP4, RLP41, RLP42, RLP45, RLP46, RLP5, RLP52, RLP53, RLP7, RLP9, RLT2, RMA1, RMA2, RNR1, RNS1, RNS2, ROC5, ROC7, ROD1, ROH1, ROP2, ROPGEF1, ROPGEF13, ROPGEF14,
ROPGEF2, ROS4, ROT3, ROT4, ROXY1, RP1, RP2, RPA70D, RPAC43, RPB5D, RPI2, RPK1, RPK2, RPL, RPL18AA, RPL27, RPM1, RPS2, RPS5A, RPS5B, RPT1A, RPT6A, RR1, RR10, RR13,
RR18, RR19, RR2, RR21, RR23, RR24, RR3, RR5, RRF, RS2Z33, RSH1, RSH3, RSR4, RSZ22, RSZ22a, RTFL11, RTFL12, RTFL13, RTFL16, RTFL17, RTFL18, RTFL3, RTFL7, RTL1, RTNLB13,
RTNLB3, RTV1, RUB3, RUP2, RUS1, RUXF, RWP1, RXF26, SAC51, SAD2, SAE2, SAG101, SAG12, SAG21, SAH7, SAHH2, SAL2, SAM-2, SAMC1, SAMC2, SAMTL, SAP, SAP130a, SAP5, SAP7,
SAR1B, SAR2, SARK, SAUR21, SAUR36, SAUR9, SAY1, SBE2.2, SBH1, SBP1, SBPASE, SBT3.5, SBT4.12, SBTI1.1, SC3, SCA3, SCAB1, SCAMP2, SCAMP3, SCD1, SCL1, SCL13, SCL14, SCL3, SCL5,
SCO1, SCP2, scpl1, scpl10, SCPL11, SCPL12, SCPL19, scpl2, scpl21, scpl26, SCPL27, scpl3, scpl37, scpl40, scpl41, SCPL43, scpl44, scpl48, SCPL51, SCPL9, SCRL10, SCRL12, SCRL18, SCRL19, SCRL20,
SCRL21, SCRL23, SCRL26, SCRL8, SCRL9, SCY1, SCY2, SDE5, SDG14, SDG2, SDG29, SDH1-1, SDHAF2, SDN1, SDR2, SDRB, SDS, SEC, SEC15B, SEC3A, SEC3B, SEC6, SEC61 BETA, SECA2, SEF,
SEN1, SEOR1, SEP4, SERAT2;1, SERAT2;2, SERAT3;2, SERK1, SERK2, SERK5, SERPIN1, SESA2, SESA4, SEU, SEX1, SFH3, SFP1, SFP2, SFR6, SGA2, SGF29a, SGP1, SGR5, SGS3, SGT, SGT1B,
SHA1, SHB1, SHM2, SHM4, SHM6, SHM7, SHN2, SHS1, SHV2, SHY2, SIG2, SIGA, SIGE, SIM, SINAT2, SIP1, SIP1;2, SIP1A, SIP4, SIRB, SIS, SK 11, SK1, SK13, SK14,
SK16, SK21, SK8, SK9, SKB1, SKD1, SKIP16, SKIP2, SKP1, SKP2A, SKP2B, SKS1, sks12, sks13, sks16, sks3, sks4, SKS6, sks9, SLAH3, SLAH4, SLD1, SLOMO, SLP3, SLT1,
SLY1, SMAP1, SMC3, SMC6A, SMG7, SMO1-1, SMO2-2, SMT3, SNF4, SNF7.2, SNL3, SNL4, SNL5, SNL6, SnRK1.3, SNRK2.2, SNRK2.3, SNRK2.4, SNRK2.7, SNRK2.9, SNRNP-G, SOB5, SOBIR1, SOG1, SON1,
SOS2, SOS3, SOS4, SOX, SP1L3, SP1L4, SPA1, SPA2, SPA3, SPA4, SPC98, SPCH, SPDS2, SPH8, SPI, SPIK, SPL1, SPL10, SPL12, SPL2, SPL3, SPL7, SPL8, SPL9, SPO11-2,
SPP, SPP1, SPPL3, SPPL4, SPPL5, SPS2, SPT, SPX1, SPX2, SPY, SQD2, SQE2, SQN, SQP1, SR1, SRF6, SRO1, SRO2, SRP3, SRS4, SRS5, SRS7, SS1, SS2, SS3,
SSI2, SSL2, SSN2, SSP, SSP4b, ST2A, ST2B, ST4A, STI, STIPL1, STK, STN7, STN8, STP12, STP2, STP6, STP7, STS, STY2, STY8, SUA, SUB1, SUC1, SUC2, SUE4,
SUFE2, SULTR1;1, SULTR1;2, SULTR1;3, SULTR2;1, SULTR3;2, SULTR3;4, SULTR3;5, SUR1, SUS1, SUS2, SUS4, SUT4, SUVH2, SUVH5, SUVH7, SUVH9, SUVR2, SUVR4, SUVR5, SVB, SVL1, SVL3, SVR1, SWEET16,
SWEET4, SWEET7, SWEET8, SWEET9, SWI1, SWP, SYN2, SYP111, SYP125, SYP132, SYP21, SYP43, SYP71, SYP72, SYTC, SZF1, TAA1, TAAC, TAC1, TADA, TAF2, TAF5, TAFII15, TAG1, TAS1B,
TASIR-ARF, TAT3, TAT7, TBL14, TBL16, TBL19, TBL23, TBL26, TBL31, TBL32, TBL33, TBL35, TBL39, TBL8, TBP1, TCH3, TCH4, TCP1, TCP14, TCP15, TCP16, TCP2, TCP20, TCP4, TCP8,
TCX2, TDR1, TDT, TED4, TED6, TEJ, TEL1, TET12, TET15, TET17, TET4, TET8, TFL1, TFL2, TGA1, TGA3, TGG2, TH7, THAS1, THI1, THI2.2, THO5, THO7, THY-2, TIC,
Tic20-IV, TIC55-II, TIF3B1, TIM17-2, TIM17-3, TIM50, TIM8, TIP1, TIP2;3, TK1a, TK1b, TKI1, TKL, TKPR2, TL29, TLP1, TLP10, TLP11, TLP18.3, TLP2, TLP3, TLP5, TLP6, TLP7, TMK1,
TMN1, TMN7, TMT1, TMT2, tny, TOC159, TOC64-III, TOE3, TOM1, TOM3, TOP1ALPHA, TOPII, TOPP2, TOPP3, TOPP5, TOR, TPI, TPP, TPPB, TPPC, TPPD, TPPE, TPPF, TPPG, TPR1,
TPR10, TPR2, TPR3, TPS02, TPS03, TPS10, TPS11, TPS14, TPS3, TPS5, TPS7, TPS8, TPS9, TRB1, TRFL1, TRFL10, TRFL2, TRM11, TRM12, TRM14, TRM17, TRM19, TRM22, TRM24, TRM25,
TRM26, TRM28, TRM34, TRM5, TRM7, TRN1, TRN2, TRXF1, TRY, TSA1, TSB1, TSD2, TSF, TSL, TSM1, TT10, TT4, TT5, TTL1, TTL2, TTL3, TTL4, TTN8, TUA1, TUA3,
TUA5, TUB1, TUB2, TUB3, TUB4, TUB8, Tudor2, TXND9, TZP, U3B, UAP56b, UBA1, UBA1A, UBC13, UBC23, UBC25, UBC30, UBC37, UBC4, UBC5, UBC7, UBL5, UBP1, UBP10, UBP11,
UBP12, UBP13, UBP15, UBP16, UBP18, UBP19, UBP1A, UBP1B, UBP2, UBP21, UBP25, UBP3, UBP4, UBP5, UBP6, UBP8, UBP9, UBQ10, UBQ13, UBQ14, UBQ3, UCC3, UCL1, UCN, UCP5,
UDG4, UFO, UGD2, UGE1, UGE3, UGE5, UGP1, UGT72B3, UGT72E1, UGT73B5, UGT73C1, UGT74F1, UGT74F2, UGT75B2, UGT76B1, UGT76C1, UGT76E11, UGT78D2, UGT78D3, UGT84A3, UK/UPRT1, UKL2, ULP1A, ULP1D, UMAMIT1,
UMAMIT11, UMAMIT12, UMAMIT13, UMAMIT14, UMAMIT16-psi, UMAMIT17, UMAMIT19, UMAMIT20, UMAMIT22, UMAMIT23, UMAMIT25, UMAMIT26, UMAMIT29, UMAMIT3, UMAMIT30, UMAMIT35, UMAMIT36, UMAMIT38, UMAMIT41, UMAMIT44, UNE1, UNE11, UNE16, UNE18, UPL4,
UPL5, UPL7, UPS5, UREF, USPL1, UTR6, UVH3, UVR8, UXS1, UXS3, UXS5, UXS6, VAB2, VAG2, VAMP711, VAMP712, VAMP713, VAMP724, VAMP725, VAR1, VAR3, VCL1, VDAC3, VEL3, VFB1,
VFB2, VFB3, VGDH2, VGT1, VHA-A1, VHA-A2, VHA-E3, VIM1, VIM2, VIM3, VIM4, VIM5, VIN3, VIP1, VIP5, VLN2, VLN3, VLN5, VND1, VOZ1, VPS15, VPS2.1, VPS2.2, VPS22, VPS24.1,
VPS34, VPS35B, VPS60.2, VRN5, VSR2, VSR6, VTC5, VTE5, VTI13, WAK4, WAVH1, WAVH2, WCRKC1, WDL1, WEB1, WEE1, WHY3, WIP2, WIT2, WLIM1, WLIM2a, WNK1, WNK5, WNK7, WNK8,
WNK9, WOL, WOX12, WOX2, WOX4, WPP3, WR3, WRI1, WRI4, WRKY10, WRKY13, WRKY15, WRKY17, WRKY2, WRKY21, WRKY27, WRKY3, WRKY30, WRKY34, WRKY36, WRKY38, WRKY39, WRKY4, WRKY40, WRKY42,
WRKY51, WRKY54, WRKY56, WRKY57, WRKY6, WRKY60, WRKY67, WRKY69, WRKY72, WRKY74, WSD1, WSIP2, XBAT32, XDH1, XDH2, XERICO, XGD1, XIB, XIK, XPB1, XPB2, XPO1A, XPO1B, XRCC2, XRCC4,
XRI1, XRN2, XTH11, XTH12, XTH13, XTH2, XTH28, XTH29, XTH30, XTH31, XTH6, XYLT, XYP1, XYP2, YAB3, YAB5, YKT61, YLMG1-1, YLMG1-2, YLS7, YSL2, YSL7, YUC1, YUC10, YUC3,
YUC4, YUC8, YUC9, Z-ISO, ZAC, ZAP1, ZAT, ZAT11, ZAT7, ZCF61, ZFN3, ZFP2, ZFP4, ZFP7, ZFP8, ZIF1, ZIFL2, ZIM, ZIP11, ZIP4, ZIP5, ZPR4
